Relations of Homo sapiens RETN in curated interaction databases, through Pathway Commons

RETN interacts with A2M (BioGRID) [PMID 21163940]; APEX2 (IntAct/BioGRID) [PMID 28514442, 33961781]; GLI4 (IntAct/BioGRID) [PMID 28514442, 33961781]; GPR25 (IntAct/BioGRID) [PMID 32296183]; HSPA5 (IntAct/BioGRID) [PMID 28514442, 33961781]; RIGI (BioGRID) [PMID 32513696]; SF3A2 (HPRD) [PMID 8211113]; SQSTM1 (IntAct/BioGRID) [PMID 28514442, 33961781]; ZNF664 (IntAct/BioGRID) [PMID 28514442].